Organism: Homo sapiens
Source: Probes & Drugs

Targets (75):
- ADORA3 (adenosine A3 receptor): biochemical pActivity 5.39
- ADRA1A (adrenoceptor alpha 1A): biochemical pActivity 6.22; cellular pActivity 6.22
- ADRA2A (adrenoceptor alpha 2A): cellular pActivity 5.36
- ADRA2B (adrenoceptor alpha 2B): biochemical pActivity 5.62
- ADRA2C (adrenoceptor alpha 2C): biochemical pActivity 5.75
- ADRB1 (adrenoceptor beta 1): biochemical pActivity 5.85
- ADRB2 (adrenoceptor beta 2): biochemical pActivity 5.19
- ALOX15 (arachidonate 15-lipoxygenase): biochemical pActivity 4.4
- AVPR1A (arginine vasopressin receptor 1A): biochemical pActivity 4.83
- AVPR2 (arginine vasopressin receptor 2): biochemical pActivity 5.41
- BLM (BLM RecQ like helicase): biochemical pActivity 4.4
- CAWG_05553: cellular pActivity 5.67
- CCKAR (cholecystokinin A receptor): biochemical pActivity 4.8
- CHRM2 (cholinergic receptor muscarinic 2): cellular pActivity 4.85
- CHRM3 (cholinergic receptor muscarinic 3): biochemical pActivity 5.11
- CLK2 (CDC like kinase 2): cellular pActivity 5.04
- CNR1 (cannabinoid receptor 1): biochemical pActivity 5.51
- CYP1A2 (cytochrome P450 family 1 subfamily A member 2): biochemical pActivity 4.8
- CYP2C19 (cytochrome P450 family 2 subfamily C member 19): biochemical pActivity 5.1
- CYP2C9 (cytochrome P450 family 2 subfamily C member 9): biochemical pActivity 4.8
- CYP2D6 (cytochrome P450 family 2 subfamily D member 6 (gene/pseudogene)): biochemical pActivity 5.1
- CYP3A4 (cytochrome P450 family 3 subfamily A member 4): biochemical pActivity 4.45
- DRD2 (dopamine receptor D2): biochemical pActivity 5.38
- DRD3 (dopamine receptor D3): biochemical pActivity 5.5
- FFP: biochemical pActivity 4.35
- GBA1 (glucosylceramidase beta 1): biochemical pActivity 4.79
- GHSR (growth hormone secretagogue receptor): biochemical pActivity 6.0
- HIF1A (hypoxia inducible factor 1 subunit alpha): biochemical pActivity 4.5
- HKDC1 (hexokinase domain containing 1): biochemical pActivity 5.05
- HTR1A (5-hydroxytryptamine receptor 1A): cellular pActivity 5.08
- HTR2A (5-hydroxytryptamine receptor 2A): cellular pActivity 5.74
- HTR2B (5-hydroxytryptamine receptor 2B): biochemical pActivity 6.17; cellular pActivity 5.9
- HTR2C (5-hydroxytryptamine receptor 2C): biochemical pActivity 5.27
- HTR3A (5-hydroxytryptamine receptor 3A): biochemical pActivity 5.23
- HTT (huntingtin): biochemical pActivity 4.85
- KCNH2 (potassium voltage-gated channel subfamily H member 2): biochemical pActivity 4.79
- KMT2A (lysine methyltransferase 2A): biochemical pActivity 4.15
- LEF: biochemical pActivity 4.5
- LMNA (lamin A/C): biochemical pActivity 6.6
- MAPK1 (mitogen-activated protein kinase 1): biochemical pActivity 4.6
- MAPT (microtubule associated protein tau): biochemical pActivity 5.4
- MC3R (melanocortin 3 receptor): biochemical pActivity 6.31
- MC4R (melanocortin 4 receptor): biochemical pActivity 6.57; cellular pActivity 5.7
- MEN1 (menin 1): biochemical pActivity 4.15
- METG: cellular pActivity 7.99
- MLNR (motilin receptor): biochemical pActivity 6.11
- MMP2 (matrix metallopeptidase 2): biochemical pActivity 5.12
- MMP9 (matrix metallopeptidase 9): biochemical pActivity 5.12
- NPY1R (neuropeptide Y receptor Y1): biochemical pActivity 5.66
- NR1I2 (nuclear receptor subfamily 1 group I member 2): biochemical pActivity 5.43
- OPRK1 (opioid receptor kappa 1): biochemical pActivity 5.4
- OPRM1 (opioid receptor mu 1): biochemical pActivity 4.89
- PAOX (polyamine oxidase): biochemical pActivity 7.0
- PAX8 (paired box 8): cellular pActivity 5.25
- PDE3A (phosphodiesterase 3A): biochemical pActivity 4.96
- PGR (progesterone receptor): biochemical pActivity 4.66
- RAD52 (RAD52 DNA repair protein): biochemical pActivity 5.77
- RCE1 (Ras converting CAAX endopeptidase 1): biochemical pActivity 5.25
- RORC (RAR related orphan receptor C): biochemical pActivity 4.85
- SLC22A1 (solute carrier family 22 member 1): cellular pActivity 6.68
- SLC22A2 (solute carrier family 22 member 2): cellular pActivity 6.4
- SLC22A3 (solute carrier family 22 member 3): cellular pActivity 6.39
- SLC47A1 (solute carrier family 47 member 1): cellular pActivity 6.16
- SLC47A2 (solute carrier family 47 member 2): cellular pActivity 6.3
- SLC6A2 (solute carrier family 6 member 2): biochemical pActivity 6.39
- SLC6A3 (solute carrier family 6 member 3): biochemical pActivity 5.52
- SLC6A4 (solute carrier family 6 member 4): biochemical pActivity 6.0
- SMOX (spermine oxidase): biochemical pActivity 6.26
- SYNJ2 (synaptojanin 2): cellular pActivity 5.0
- TAS2R2 (taste 2 receptor member 2 (gene/pseudogene)): agonist
- TP53 (tumor protein p53): biochemical pActivity 6.3
- TPR (translocated promoter region, nuclear basket protein): biochemical pActivity 5.7
- TSHR (thyroid stimulating hormone receptor): biochemical pActivity 4.8
- UBE2N (ubiquitin conjugating enzyme E2 N): biochemical pActivity 5.59
- USP2 (ubiquitin specific peptidase 2): biochemical pActivity 4.6

Compound: CHLORHEXIDINE
